# trans-Golgi network transport vesicle membrane

Organism: Xenopus laevis
Source: Gene Ontology annotations
Aspect: cellular component
Evidence codes: IEA electronic annotation

The lipid bilayer surrounding a vesicle transporting substances between the trans-Golgi network and other parts of the cell.

Genes annotated directly (1):
- rassf10.S (Ras association (RalGDS/AF-6) domain family (N-terminal) member 10 S homeolog): located in, IEA

Further genes annotated to more specific terms (17):
ap1g1.L ap1g2.L ap1g2.S ap1s1.L ap1s1.S ap1s2.L ap1s2.S ap1s3.L ap1s3.S clta.L clta.S cltb.L cltb.S cltc.L cltc.S cltcl1.L cltcl1.S

Identifier: GO:0012510
Synonyms: TGN transport vesicle membrane; trans-Golgi network constitutive secretory pathway transport vesicle membrane
Parent terms: is a transport vesicle membrane; is a Golgi-associated vesicle membrane; is a clathrin-coated vesicle membrane; part of trans-Golgi network transport vesicle
Child terms with annotated genes: clathrin coat of trans-Golgi network vesicle (17)
